Organism: Caenorhabditis elegans
Source: TFLink, small- and large-scale evidence

Targets (2024):
fln-1, ceh-20, shk-1, npp-2, mtx-1, let-504, atg-16.2, tag-342, rpl-15, sre-1, spr-2, rps-24, vpr-1, fld-1, hsp-16.41, mrpl-47, uba-2, sna-2, gcn-2, rpl-10L, pola-1, fbxc-44, npp-15, lis-1, thoc-7,
pqn-53, marc-6, him-17, fbxb-88, atf-4, bcl-7, lin-38, hmgs-1, ave-1, trm-2A, acy-1, dao-5, hex-3, imp-2, rga-2, ntl-11, eri-3, fan-1, madf-2, ent-2, pat-3, mau-2, klc-1, rps-23, rps-2,
mak-2, fln-2, ruvb-2, zfp-3, pap-1, ril-1, rsp-1, ztf-23, micu-1, mbk-1, atp-4, gly-13, mel-26, dscc-1, nbet-1, cdk-7, strl-1, ddx-15, asg-1, ncs-2, rps-6, rbm-28, rfc-4, dnj-20, saeg-2,
rfc-2, tag-335, sip-1, hsp-110, aldo-1, snx-3, saps-1, lpd-9, duo-3, top-2, vps-28, smn-1, snu-66, npr-23, nhr-34, spas-1, vps-50, fust-1, cul-4, mes-2, rps-28, mep-1, paqr-1, sri-19, nfm-1,
rpl-14, nrd-1, ehbp-1, ttc-4, adm-2, phf-15, gei-14, hlh-1, orc-5, baz-2, dyc-1, ptrn-1, evl-14, shc-1, tag-280, emb-4, cts-1, aha-1, rpl-7, kin-32, pmp-3, plp-2, mboa-7, pus-1, edc-4,
pbs-7, tim-1, apb-1, eif-3.J, moag-4, clik-1, msra-1, clec-57, tars-1, nhr-228, mdt-19, acs-2, ekl-6, nol-58, lin-35, agl-1, clic-1, air-2, tmd-2, pld-1, cox-6A, eef-1B.2, hrpu-2, ubq-2, iff-2,
lea-1, mrpl-9, sod-1, rnh-2, best-23, ags-3, gly-12, chaf-1, rpt-6, ins-39, wee-1.3, let-754, mrps-21, mrg-1, mif-3, abl-1, arrd-18, asg-2, eef-1A.1, arv-1, egl-45, ric-3, lgg-3, praf-3, glr-6,
rps-27, rab-7, C51G7.1, jtr-1, pop-1, rbm-5, ttr-45, mdt-18, sup-35, lev-9, mex-1, egl-30, gbf-1, lact-9, clu-1, lin-49, srd-44, asd-2, nifk-1, gmn-1, gcy-35, tag-72, ubc-3, cyp-33C8, mat-1,
rpb-12, tln-1, knl-1, mrps-24, egl-44, nhr-49, cpsf-1, ppgn-1, algn-5, klp-7, sfxn-1.2, snx-17, cox-6B, rbm-39, rpa-2, nxt-1, col-63, ocrl-1, sti-1, hsp-60, tns-1, ire-1, sir-2.2, egg-5, prcc-1,
mcrs-1, ttn-1, pfn-2, npp-13, marb-1, rpl-18, cye-1, SRP54, gsr-1, abhd-5.2, abhd-11.2, cpt-2, atp-2, hcp-1, mig-38, fbxc-19, hsp-16.2, ess-2, let-607, zyg-8, cec-5, pbrm-1, gstk-2, clp-2, pqn-48,
gfm-1, rps-15, acdh-13, com-1, csn-5, vha-13, ccf-1, srd-4, snt-2, adm-4, dcs-1, aly-2, crn-1, sre-23, hxk-2, agt-2, pat-6, cnt-1, mrps-7, pcf-11, usp-3, ubr-5, acl-5, rbm-3.1, rps-21,
vps-25, mes-6, sws-1, snai-1, mek-5, tsp-19, lgg-1, unc-94, fbxa-3, srz-42, copa-1, mrps-28, sep-1, nhr-57, ubl-5, cJTB-like, ccdc-47, lid-1, pro-1, ucr-2.1, imb-2, dohh-1, cdk-1, pcp-5, twf-2,
rrc-1, fbxb-58, clh-5, acs-12, Y74C10AM.1, egl-4, eif-2Bgamma, pat-4, copg-1, mig-22, ubc-25, tbc-14, rpl-13, sym-3, ekl-4, rfl-1, syd-2, tbg-1, tbcb-1, eas-1, lem-3, rsp-8, chup-1, romo-1, nuo-2,
kin-3, lem-4, nra-2, nuaf-1, ehs-1, egl-10, lnp-1, pqn-27, peb-1, hyls-1, ostf-4, phb-1, hrg-1, pign-1, skr-19, ran-3, clr-1, sdz-1, ndx-6, ret-1, dhs-8, hsp-90, mog-5, lcmt-1, eat-6,
arf-6, nurf-1, jmjd-1.2, vps-45, rnp-6, lem-2, trpp-10, trpp-9, slc-25A32, slc-36.4, rsp-6, pfd-5, gpc-2, alfa-1, sec-12, scpl-1, pck-2, sms-2, aps-2, npp-18, erfa-3, hmg-6, orc-3, rpl-36A, cct-8,
sftb-1, nhr-101, chmp-7, cgh-1, rpl-36, amx-3, srpa-68, pid-3, set-16, alg-5, cisd-3.2, wrm-1, arf-1, mel-32, nfx-1, pix-1, npp-6, ilkp-1, tsp-21, rsl-24D1, rsa-1, nol-10, tub-2, icln-1, swt-1,
ant-1.1, brc-1, skpt-1, hmp-1, ftt-2, rpl-18A, dhhc-1, srh-89, rpl-26, nhr-58, ppm-1.A, ttc-37, calm-1, ippk-1, act-3, let-630, gfi-2, scc-1, nhr-47, htz-1, dhs-11, ccar-1, zig-7, acdh-9, dre-1,
wrt-3, try-3, lpr-2, mbf-1, srh-269, sec-16A.2, anmt-2, zipt-2.4, sta-1, sld-2, lido-7, mrpl-17, mppb-1, unc-105, ptp-3, bmy-1, epg-5, pisy-1, ahsa-1, cct-6, ift-43, mut-15, reps-1, efr-3, cyb-1,
hint-3, umps-1, pph-4.2, mml-1, uaf-2, fbxb-72, impt-1, hmgr-1, vha-15, sys-1, efhd-1, pfd-6, aqp-10, hrpf-1, ztf-17, nlp-4, mrpl-18, dhp-2, cls-3, cutl-23, ceclc-5, taf-4, got-1.2, gyf-1, lbp-4,
npp-11, fkb-2, arp-11, disl-2, tbcd-1, ndx-8, ncs-5, nog-1, amph-1, ncs-4, pcmd-1, nola-3, copz-1, atp-1, cdc-6, xpa-1, slc-25A42, figl-1, apg-1, tba-1, rtfo-1, pab-2, sod-2, rpt-4, gst-5,
ints-1, cyc-2.1, nhr-168, xpo-1, bud-31, unc-73, met-1, cdt-1, folt-1, lim-9, algn-14, rps-3A, mai-2, haf-2, pigb-1, pals-22, patr-1, snr-3, wdr-60, smg-2, wwp-1, ajm-1, gmeb-1, acs-4, his-3,
ddp-1, cra-1, rps-13, pqn-70, gtsf-1, cox-4, bath-38, lin-36, mdf-1, panl-3, zwl-1, urm-1, pbs-2, dnj-22, sut-1, sgn-1, pole-4, ubxn-6, rpl-19, ztf-9, mrpl-49, ify-1, fli-1, rbx-1, suco-1,
ikke-1, fip-1, rpl-17, coh-1, ima-3, utp-20, vha-1, exos-8, cyk-4, ubr-4, mrpl-37, lin-28, npp-14, lin-9, nhr-1, tsp-8, spd-5, cept-1, snr-2, lim-8, zyg-1, rpn-5, mup-2, vnut-1, nas-10,
dlc-3, cids-2, ari-1.1, smc-3, uvs-1, zipt-7.2, dhhc-7, elpc-2, cash-1, smp-2, smo-1, attf-3, eel-1, immt-1, prk-1, mnk-1, rgr-1, snr-4, tram-1, tpra-1, lsm-5, par-1, mtm-3, ufd-2, nol-56,
smr-1, mlc-3, timm-23, strm-1, hpo-9, pri-1, ets-6, rpn-9, tre-1, lsy-13, snx-1, rpl-8, flcn-1, vps-4, agef-1, rpoa-12, epi-1, ragc-1, cpg-8, rbg-3, hsp-6, tag-123, ifet-1, cyn-4, unc-89,
dif-1, spc-1, natb-1, zipt-11, ulp-4, ego-1, mtcu-2, rga-8, dus-2, srh-2, tipn-1, thoc-5, lin-23, rps-11, rbd-1, elpc-1, gln-1, nsun-1, ppm-1.H, sca-1, spat-2, stip-1, nrde-4, mrpl-55, rps-14,
mrps-31, cal-1, sdz-35, ani-1, larp-1, myrf-1, vps-33.2, dip-2, larp-5, nsf-1, snfc-5, acdh-7, bir-2, smc-6, ttr-6, zig-12, soc-2, ech-2, unc-1, dna-2, kbp-1, trap-3, ssup-72, nud-1, fce-2,
sec-5, nhr-35, sqd-1, kin-29, vab-1, dvc-1, rps-4, ceh-39, unc-61, simr-1, rpb-7, lpd-3, mdt-1.2, din-1, gna-1, dog-1, nhr-21, rpl-7A, aps-3, let-60, mcm-2, hsp-3, hil-3, scc-2, cdk-5,
smu-2, cyn-1, flap-1, mrpl-36, snf-10, tag-52, pry-1, rsp-2, dpy-23, rbc-1, tnt-3, ncbp-1, hpo-11, ubxn-1, jph-1, mmcm-1, kvs-3, cmk-1, mboa-3, nhl-2, his-4, snap-1, thoc-2, rpl-21, spd-1,
sax-1, epg-8, mrps-35, lin-40, adr-1, pas-1, hsp-1, lst-5, cdk-9, sas-6, rib-2, sec-61.B, sel-9, sel-12, sgt-1, apy-1, pis-1, mtm-5, fum-1, rbr-2, sin-3, cox-10, hrpk-1, tftc-1, nxf-1,
algn-6, fahd-1, dhhc-14, mrps-15, npp-8, cdk-12, ska-1, cpn-3, gcn-1, dnj-9, smc-5, spp-15, wht-7, mrpl-1, mrpl-15, tofu-1, mab-20, emc-6, btb-4, cpg-4, mig-17, snx-13, mxl-3, prmt-1, gex-2,
mrpl-40, knl-2, ltah-1.1, hsr-9, mog-3, sas-5, rde-8, cebp-1, gsp-2, isw-1, enpl-1, unc-54, mig-18, ztf-27, nspf-1, pck-1, unc-27, eif-6, tgn-38, spn-4, dhhc-4, nhr-142, ufbp-1, vig-1, ptp-4A2,
gpa-9, rsp-7, lin-66, kcc-2, cup-14, icd-2, aars-2, rpn-12, glo-4, agxt-1, alh-12, lin-15B, dnj-28, git-1, akap-1, ivd-1, pas-5, cacn-1, twk-10, srpa-72, pigm-1, tcer-1, cpna-3, rps-12, sav-1,
duxl-1, ten-1, mrps-16, knl-3, let-721, spt-16, exos-4.1, dagl-2, rad-23, atgp-2, ima-1, jmjd-4, spk-1, exos-3, npp-19, trap-4, mec-6, mask-1, sqrd-1, nhr-40, dhs-2, ergi-3, toca-1, npp-7, hpo-8,
sec-15, acl-12, rps-17, ife-3, twk-5, gap-3, rab-5, sur-2, nfya-1, tbx-2, wdr-5.3, bag-1, twk-43, vps-24, chil-24, spe-48, phf-34, mekk-3, mdt-26, tmem-107, mpz-5, sucl-1, zip-4, nstp-10, lec-5,
pdhk-2, pfn-3, iscu-1, unc-36, rme-4, rpl-38, unc-69, allo-1, fkb-5, calf-1, rpl-34, ech-5, hgap-2, mcp-1, nspc-17, tfg-1, zzz-1, unc-82, chk-1, gakh-1, perm-3, hrpl-1, mafr-1, pas-3, ubc-9,
dpy-30, mtrr-1, kle-2, nra-3, unc-22, bet-2, eat-16, set-21, eif-3.D, tin-13, ric-19, kbp-4, rpl-5, nfyc-1, taf-8, icd-1, pan-1, pcyt-2.2, npp-10, mdh-2, dnj-11, ptr-24, ced-5, vha-8, coel-1,
rpl-30, otub-2, spg-7, ears-2, rde-10, aagr-3, rpc-1, pfd-3, ran-1, cee-1, bath-42, madf-11, ipla-2, cdt-2, algn-13, bed-1, swsn-4, taf-6.2, cdl-1, mix-1, tig-2, cogc-6, dbt-1, fbxc-33, snpc-3.4,
mlc-1, kgb-1, manf-1, vars-1, rab-14, fbp-1, haf-6, fars-1, hxk-3, kars-1, let-268, nefr-1, rbm-25, pccb-1, atg9, tag-325, pro-3, jhdm-1, rpl-24, tag-267, mib-1, taf-12, nhl-1, tag-340, pqn-59,
cyn-3, elb-1, pho-11, dld-1, bre-4, rrsr-1, rps-5, cpz-1, cap-2, lin-13, ric-7, metl-2, zip-1, rpl-29, smg-8, snr-1, rps-7, lsy-12, eea-1, enri-1, hpr-17, fipr-17, ain-1, npp-16, misc-1,
zip-2, pole-1, csn-1, ceh-92, mans-3, pkc-3, gta-1, acl-1, pqn-42, acl-8, nhr-66, dur135, mec-5, thoc-3, idh-1, lmp-1, hmg-4, unc-14, cah-5, pptr-2, ceh-38, mob-3, cyc-1, otub-1, alg-2,
atn-1, mdt-22, rpl-41.2, tost-1, unc-85, rga-4, ogt-1, bre-1, acs-17, sto-4, mig-5, atg-9, clec-53, far-6, ran-4, lpd-6, cogc-2, srbc-5, tyr-3, pfd-1, tag-278, stn-1, rec-1, lin-45, rfc-1,
spp-10, acs-21, rbg-1, syx-5, mccc-1, slrp-1, rps-9, cbp-1, trap-2, dph-2, rpl-22, fre-1, lec-1, unc-37, unc-115, pkg-2, lin-46, xol-1, hlh-30, dhhc-9, rpl-9, chch-3, cox-6C, tomm-20, vps-32.1,
akap-17A, mom-1, ska-3, erd-2.2, lst-6, pms-2, rgs-5, mei-1, pfs-2, let-99, ruvb-1, arx-7, unc-40, kup-1, vps-39, hrpf-2, rps-26, swsn-1, fbxb-85, copd-1, txt-13, rpl-3, ran-5, mab-21, cpl-1,
mars-1, rad-54.L, amx-1, asb-2, mcm-7, idha-1, acy-3, col-71, nuo-1, vps-60, slt-1, cct-1, dnsn-1, rnf-1, tag-30, xnp-1, mans-4, mrp-5, hsp-12.6, nos-3, air-1, unc-50, gyg-1, wdr-48, ekl-5,
lin-25, qars-1, tag-131, irx-1, syf-2, nhr-255, gex-3, polq-1, sop-3, app-1, cof-2, emc-1, chd-7, hel-1, suds-3, tcab-1, adah-1, rps-18, ndc-80, epn-1, pph-4.1, cct-7, col-185, smc-4, col-8,
mel-46, unc-96, uev-1, mrp-2, dpy-27, taf-7.2, gss-1, daf-19, arx-3, metl-1, unc-112, sdc-1, lmd-2, serp-1.1, hrpa-1, rps-10, dnj-19, snb-1, lsm-1, pri-2, mog-4, rtcb-1, cdc-73, baf-1, cnnm-2,
pxd-1, nmad-1, prp-31, pak-2, rpn-3, anmt-1, chin-1, tsn-1, sor-3, gmps-1, rbm-7, psf-1, lin-7, cdk-8, hst-6, rps-20, arx-2, tag-124, clp-4, ego-2, ubc-19, fzo-1, aars-1, rpl-37A, rpl-23,
txt-14, did-2, swt-4, icl-1, nhr-48, gln-3, wdfy-3, mec-1, dyn-1, csb-1, pbo-6, arx-6, calu-1, alh-8, pafo-1, math-33, fem-1, sax-7, prp-19, cfim-1, aakg-5, del-10, tin-9.2, cdkr-3, his-2,
hmg-11, nhr-68, gpb-2, mrps-18C, hcp-3, lev-1, wts-1, him-5, rpb-6, sir-2.1, let-70, rsr-1, mma-1, drap-1, tlk-1, rig-6, his-24, mpz-1, sgcb-1, nmt-1, aak-2, obr-4, klp-15, eor-2, smp-1,
hda-11, sop-2, pes-9, rsy-1, rpl-4, pals-27, fkh-7, ccch-3, gut-2, npp-23, arid-1, rps-27A, lin-61, gst-43, nrde-2, tag-266, mdt-8, wht-3, spcs-2, aps-1, nath-10, ile-1, pdp-1, ubxn-2, scav-3,
isp-1, ekl-1, tag-77, dpy-26, pvf-1, smu-1, phb-2, imb-1, exc-5, nop-1, uggt-1, rpn-6.1, ubxn-3, pdi-3, gpap-1, eif-1, tsp-17, hut-1, nipi-3, dpff-1, sec-61.A, pqn-68, daf-10, usp-39, itsn-1,
kvs-5, dlc-1, W01C8.5, pqn-80, rab-1, rde-3, zak-1, taf-10, act-2, fic-1, lmtr-3, gei-15, paa-1, dur-1, cdk-11.2, ceh-83, nono-1, dnj-13, rga-1, dli-1, natc-1, slc-30A9, mev-1, rmh-2, rpn-13,
pgph-3, rps-8, eif-3.C, frg-1, ucr-1, mcm-3, cebp-2, uba-5, sulp-7, dhs-25, arrd-19, rog-1, cogc-8, lig-4, pdr-1, mys-1, scpl-3, usp-48, rpl-6, ndk-1, timm-17B.1, his-1, hsd-2, rnf-121, erd-2.1,
bath-40, cal-4, eif-3.E, phip-1, crh-1, madf-8, farl-11, vab-10, atgp-1, ssb-1, snpn-1, rpl-28, gly-9, pif-1, srh-16, ile-2, pqn-20, cyn-7, fzr-1, wip-1, rme-1, vps-35, cdc-14, bub-1, gly-5,
teg-1, atp-5, ham-3, cct-5, ccz-1, szy-20, cogc-4, rpb-3, abcf-2, ints-8, rsp-5, eif-3.H, zip-9, cwc-15, sec-61.G, ctf-4, fubl-3, mpdu-1, pes-5, rheb-1, exos-2, txdc-12.2, akir-1, cpf-1, dnj-12,
hira-1, lect-2, rde-2, san-1, nhr-105, dad-1, rnst-2, rpn-11, tasp-1, sdhd-1, eif-3.G, elt-1, pcaf-1, prpf-4, ufc-1, clec-87, npp-22, spd-2, oig-2, daf-15, dsh-2, rsa-2, ldh-1, cel-1, wdr-5.2,
vdac-1, atg-18, ril-2, ife-2, dhhc-10, vps-20, rft-2, eif-2beta, ymel-1, ceh-13, hmg-1.1, eef-2, taf-3, mob-2, aakb-2, hlb-1, sorf-1, pinn-1, orc-1, ubql-1, set-2, ugtp-1, tiar-1, hda-1, alh-9,
idh-2, exoc-7, ints-9, ift-81, chat-1, cul-2, crt-1, grld-1, tmem-131, mics-1, maa-1, pdi-6, riok-1, meg-3, alg-1, attf-5, rde-12, ttx-7, gtbp-1, bli-6, sas-4, col-144, sup-9, inf-1, phf-14,
fbxa-90, lir-3, mrpl-12, gtf-2H3, dnc-1, rab-18, pat-10, cpg-9, alh-1, znf-207, lmd-3, gob-1, coa-3, rpn-7, islo-1, fkb-6, mrpl-28, nol-6, sqv-6, gdh-1, bath-5, him-10, tin-9.1, pdhb-1, madf-9,
cyn-8, nhr-119, rfp-1, hif-1, tkt-1, drp-1, pcm-1, ufd-3, rpl-11.1, let-2, rad-51, cup-16, mre-11, pbs-1, drr-2, dpy-22, arp-1, rpl-23A.2, nep-25, isy-1, cox-5A, rpap-2, atg-13, nprt-1, lev-11,
cdc-42, cdc-37, pqn-21, clec-115, fib-1, fau-1, txbp-3, vps-37, ucr-2.2, supr-1, ikb-1, dnc-4, gcc-1, sax-2, cdgs-1, mesp-1, atm-1, eef-1G, mrps-17, cyk-3, mrpl-34, atf-6, ima-2, nduf-7, wapl-1,
sly-1, acs-16, srz-97, mab-3, tbc-1, daf-3, rpb-11, cyl-1, wdr-23, xrep-4, clsp-1, gpr-2, fbxa-64, pch-2, eif-3.B, ddo-2, swan-1, mys-4, kbp-5, vwa-8, glit-1, oga-1, fubl-2, rpt-2, malt-1,
swsn-3, chst-1, ubc-18, lin-59, clpp-1, rpb-8, hach-1, trm-1, haf-3, eif-2Bdelta, crn-7, suca-1, nhr-3, ccg-1, bath-36, copb-2, cav-2, memb-1, sma-2, dyf-2, gtf-2E2, swsn-6, sars-1, pbs-3, his-72,
yars-2, sri-5, nep-26, usp-14, dot-1.1, hat-1, idhg-2, sqv-3, attf-2, twk-24, haf-7, exo-1, plpp-1.2, ubc-7, cri-2, efl-1, btb-14, daf-31, aipl-1, cyp-25A4, pdi-2, tag-18, lron-10, ceh-74, sds-22,
vbh-1, rom-4, ttb-1, bath-43, pek-1, ldp-1, pas-4, spo-11, rae-1, gpa-1, nhr-78, sdha-1, nsun-5, sel-5, hrpu-1, lsd-1, tbb-1, tads-1, sup-10, upb-1, npp-12, selt-1.1, pash-1, cdc-7, dyf-3,
eef-1B.1, srr-10, imb-3, gsy-1, odr-4, jmjc-1, ama-1, ppfr-1, elo-1, rps-29, paf-2, abhd-12, mdt-6, prx-19, unc-16, ddx-17, snrp-40.1, klp-16, dnj-10, tag-281, set-26, mai-1, sel-10, hpo-18, prp-8,
nasp-2, pqn-41, xnd-1, acin-1, ccm-3, set-4, pdfr-1, kin-1, rpac-19, smgl-2, cogc-3, cec-3, lin-39, cyp-13A2, vps-33.1, ttr-17, ubh-4, unc-130, nol-16, mcm-10, rars-1, ppm-2, pfd-4, osgl-1, mff-2,
sec-3, ttc-7, cap-1, calu-2, rpl-32, ncs-3, cdc-48.1, tmbi-4, cox-14, cup-2, cic-1, mrck-1, tbck-1, epc-1, zig-1, dnj-5, atfs-1, pars-2, madf-10, mcm-4, immp-1, syp-4, klp-11, rpb-10, aco-2,
lsm-7, zoo-1, pir-1, hlh-11, mca-2, rps-3, sftd-3, nhr-64, nhr-87, cwn-1, metr-1, psf-2, rsp-3, trr-1, tufm-2, tlf-1, dnj-29, ints-5, uri-1, snr-6, lgg-2, cls-2, acr-15, ari-1.4, fnta-1,
lrk-1, ept-1, hsb-1, athp-1, cox-5B, teg-4, sco-1, emr-1, unc-59, sar-1, tctn-1, mdl-1, eif-3.I, ifg-1, cids-1, hpk-1, ztf-7, sur-7, rbg-2, mpz-3, rps-19, cpi-2, nduf-2.2, rbbp-5, exos-9,
eif-1.A, npp-20, mrps-18A, fat-3, npp-1, ost-1, tpp-2, sma-9, fmo-5, taf-11.3, sdc-2, pmp-2, sam-4, rbm-3.2, elpc-4, acs-19, acr-7, snr-7, pig-1, cct-2, twk-13, eaf-1, snpc-4, hum-2, pbs-6,
rpt-1, grp-1, cnk-1, emb-1, ccch-1, zipt-1, plin-1, kel-3, snf-6, sup-17, sars-2, rpl-35A, tent-5, atp-3, czw-1, txdc-9, ppm-1.G, act-1, dnj-14, piit-1, his-35, bckd-1A, rde-4, tag-322, pgp-4,
taap-1, unc-33, bir-1, lpd-7, unc-97, cnb-1, hcp-6, aip-1, rps-15A, idhb-1, sft-4, hmg-20, btf-1, tag-65, rpl-31, vha-12, trap-1, cyn-10, klp-18, cul-3, spe-39, smcr-8, spat-1, pcn-1, dhs-1,
dpm-3, ceh-100, ttr-16, gad-1, cup-5, hpo-29, hda-6, gsnl-1, chaf-2, pabp-2, rpl-11.2, mrpl-23, prmt-9, mmab-1, pqn-62, sec-24.1, tba-2, rict-1, ppk-3, maph-1.1, seip-1, krr-1, dcn-1, atg-16.1, par-2,
phm-2, nduf-9, mdf-2, mef-2, cam-1, swp-1, lsy-2, emb-5, unc-45, rab-8, fbxa-141, symk-1, ztf-3, vps-51, asd-1, polh-1, sym-4, bca-1, rbpl-1, gst-27, hinf-1, gly-7, ints-11, syf-1, rps-25,
his-41, cku-80, kbp-3, sec-23, ttll-4, mlk-1, pde-12, atg-2, kel-1, try-5, npp-3, nac-3, abtm-1, mrpl-45, daf-16, btbd-10, rpsa-1, mrpl-16, flp-23, cpf-2, fitm-2, col-2, rpt-3, pab-1, ints-4,
col-38, algn-10, clec-104, rpn-2, sams-3, let-858, ent-6, ttr-36, tag-353, act-4, mrpl-44, tag-294, rsu-1, rpl-39, scyl-1, rbx-2, unc-108, hgap-1, ash-2, dnc-2, imp-3, zipt-9, mtss-1, ptp-2, hrpr-1,
pdzd-8, rpy-1, abcf-3, cest-5.1, unc-95, nap-1, sec-31, frm-10, atx-2, rack-1, smcl-1, ints-2, nstp-5, lntl-1, akt-2, fcd-2, tax-6, sup-46, zig-6, nhr-256, svh-2, ubc-12, gcy-33, pqn-51, syp-3,
plrg-1, erm-1, gfi-3, mrt-2, dcp-66, got-2.2, rnp-2, tra-4, epg-6, dnj-1, mrpl-39, erp-44.1, hst-2, vha-9, cey-4, usip-1, aakg-3, ltd-1, tmed-10, erfa-1, rbc-2, atad-3, hyl-2, cept-2, eif-2Bbeta,
wve-1, rpl-35, FKBP-2, zen-4, iff-1, dlst-1, lin-53, lgc-34, lpd-2, nfi-1, nmat-2, erh-1, rcor-1, apa-2, gei-6, lit-1, rab-11.1, ccnk-1, unc-98, fkb-1, enu-3.1, nrf-5, abce-1, vha-16

Transcription factor: rnt-1 (Runt-related transcription factor rnt-1)
